Organism: Homo sapiens
Source: Harmonizome dataset DISEASES Text-mining Gene-Disease Association Evidence Scores
Set type: disease
Association: gene-disease associations from automated text-mining of biomedical literature
Measurement: association by text-mining

Genes (64):
- KLHL2 (kelch like family member 2)
- ACAP2 (ArfGAP with coiled-coil, ankyrin repeat and PH domains 2)
- PFN3 (profilin 3)
- TWF2 (twinfilin actin binding protein 2)
- SERPINB1 (serpin family B member 1)
- ANK1 (ankyrin 1)
- MTUS1 (microtubule associated scaffold protein 1)
- HMG20A (high mobility group 20A)
- CARD17P (caspase recruitment domain family member 17, pseudogene)
- C6 (complement C6)
- CYB5R3 (cytochrome b5 reductase 3)
- ACRBP (acrosin binding protein)
- DARS1 (aspartyl-tRNA synthetase 1)
- PRODH (proline dehydrogenase 1)
- DTYMK (deoxythymidylate kinase)
- CASP2 (caspase 2)
- CASP8 (caspase 8)
- CASP5 (caspase 5)
- CASP7 (caspase 7)
- SRRM1 (serine and arginine repetitive matrix 1)
- TAPBP (TAP binding protein)
- FADD (Fas associated via death domain)
- HLA-B (major histocompatibility complex, class I, B)
- PARP1 (poly(ADP-ribose) polymerase 1)
- SEPTIN4 (septin 4)
- CUL3 (cullin 3)
- NDUFB9 (NADH:ubiquinone oxidoreductase subunit B9)
- MX2 (MX dynamin like GTPase 2)
- CUL1 (cullin 1)
- CASP10 (caspase 10)
- SERPINB6 (serpin family B member 6)
- AIFM1 (apoptosis inducing factor mitochondria associated 1)
- LTA (lymphotoxin alpha)
- MAP2K3 (mitogen-activated protein kinase kinase 3)
- ALAD (aminolevulinate dehydratase)
- GZMA (granzyme A)
- DDX19B (DEAD-box helicase 19B)
- VIL1 (villin 1)
- CASP6 (caspase 6)
- TNF (tumor necrosis factor)
- GZMB (granzyme B)
- HTRA2 (HtrA serine peptidase 2)
- UBE2S (ubiquitin conjugating enzyme E2 S)
- IFNGR1 (interferon gamma receptor 1)
- XIAP (X-linked inhibitor of apoptosis)
- SKP1 (S-phase kinase associated protein 1)
- PRF1 (perforin 1)
- PFN1 (profilin 1)
- CFP (complement factor properdin)
- SNRNP40 (small nuclear ribonucleoprotein U5 subunit 40)
- RHD (Rh blood group D antigen)
- VCP (valosin containing protein)
- KLRK1 (killer cell lectin like receptor K1)
- DIABLO (diablo IAP-binding mitochondrial protein)
- SPARC (secreted protein acidic and cysteine rich)
- CD46 (CD46 molecule)
- CD55 (CD55 molecule (Cromer blood group))
- CYCS (cytochrome c, somatic)
- CASP3 (caspase 3)
- EGR1 (early growth response 1)
- TPM1 (tropomyosin 1)
- GNAS (GNAS complex locus)
- TNFRSF1B (TNF receptor superfamily member 1B)
- IGHV3-30 (immunoglobulin heavy variable 3-30)

Gene list: cowpox
A viral infectious disease that results_in infection in rodents, cows, and humans, located_in skin, has_material_basis_in Cowpox virus, which is transmitted_by contact with an infected animal. The infection results_in_formation_of vesicopustular lesions on the hands or face. (Human Disease Ontology, DOID_8956)
